Organism: Homo sapiens
Source: Harmonizome
Target genes of transcription factors predicted using known transcription factor binding site motifs

## Mox1
Genes: FEZF1, MAP7D1, PBX3

## AhR:Arnt
Genes: ARMH1, STAC3

## six4
SIX homeobox 4. This gene encodes a member of the homeobox family, subfamily SIX. The drosophila homolog is a nuclear homeoprotein required for eye development. Studies in mouse show that this gene product functions as a transcription factor, and may have a role in the differentiation or maturation of neuronal cells. [provided by RefSeq, May 2010] (NCBI Entrez Gene Database, 51804)
Genes: TLE1

## RBP-Jkappa
Genes: HES1, RIMKLB

## HIC1
hypermethylated in cancer 1. This gene functions as a growth regulatory and tumor repressor gene. Hypermethylation or deletion of the region of this gene have been associated with tumors and the contiguous-gene syndrome, Miller-Dieker syndrome. Alternative splicing of this gene results in multiple transcript variants. [provided by RefSeq, Sep 2010] (NCBI Entrez Gene Database, 3090)
Genes: ATXN2

## Pax-5
Genes: DNAJC22, SPNS2

## GATA-X
Genes: CHST11, FHL1, HMBS, ILF3, MIR194-1

## Gbx2
gastrulation brain homeobox 2.  (NCBI Entrez Gene Database, 2637)
Genes: BARHL2, GNG8, VANGL1

## LUN-1
Genes: GALNT3, NR4A1, SASH1

## TTF-1 (Nkx2-1)
Genes: CSF2

## c-Ets-1(p54)
Genes: AAR2

## HNF-1alpha
Genes: NR3C1, RAI2

## LRH1
nuclear receptor subfamily 5, group A, member 2.  (NCBI Entrez Gene Database, 2494)
Genes: CALM3, CHTOP, DCAF11, MAP3K7CL

## Alx-4
Genes: MPZL1, PI3

## Brachyury
Genes: MESP1

## Pax-2
Genes: TAF5

## ZBRK1
zinc finger protein 350.  (NCBI Entrez Gene Database, 59348)
Genes: CSTF3-DT, MYLK2

## TCF11:MafG
Genes: FLNC, LINC00693, LOC646903, MKLN1, RXRA, SNPH

## Tax/CREB
Genes: NAB2

## Cdx-2
Genes: HOXB4

## SZF1-1
Genes: PLP1

## NKX22
Genes: KRT33B, SGIP1

## SREBP-1
Genes: SPRED1

## En-1
Genes: LGSN, MITF, TTLL11

## PEBP
phosphatidylethanolamine binding protein 1.  (NCBI Entrez Gene Database, 5037)
Genes: MIR3668

## RORalpha
Genes: NDUFV1-DT, GREM1, LOC100131626, LOC100505835, MYO16

## SPI-B
Spi-B transcription factor (Spi-1/PU.1 related). The protein encoded by this gene is a transcriptional activator that binds to the PU-box (5'-GAGGAA-3') and acts as a lymphoid-specific enhancer. Four transcript variants encoding different isoforms have been found for this gene. [provided by RefSeq, Sep 2011] (NCBI Entrez Gene Database, 6689)
Genes: ARHGAP15, CD37, DAPP1, DUSP6, NCKAP1L, RDH10

## VDR:RXR
Genes: CHD6

## RORalpha2
Genes: SERGEF, SLC18A2

## Msx-2
Genes: CCDC167, MIR4794


Collection: MotifMap Predicted Transcription Factor Targets
